GO term: convergent extension involved in gastrulation
Species: Drosophila melanogaster
Database: Gene Ontology annotations
Description: The morphogenetic process in which an epithelium narrows along one axis and lengthens in a perpendicular axis usually resulting in the formation of the three primary germ layers, ectoderm, mesoderm and endoderm.
Identifier: GO:0060027
Parent terms: is a embryonic morphogenesis; is a convergent extension; part of gastrulation
Child terms with annotated genes: mediolateral intercalation (2)
Aspect: biological process
Evidence codes: IMP mutant phenotype

Genes annotated directly (4):
- cta (concertina): involved in, IMP PMID:26780298
- Gbeta13F (G protein beta subunit 13F): involved in, IMP PMID:26780298
- Ggamma1 (G protein gamma subunit 1): involved in, IMP PMID:26780298
- smog (smog): involved in, IMP PMID:26780298

Further genes annotated to more specific terms (2):
- hop (hopscotch)
- upd1 (unpaired 1)
